Transcription factor: ZNF182 (zinc finger protein 182)
Species: Homo sapiens
Database: ChEA3 tissue library, osteoblast
Content: genes co-expressed with the factor in samples of this tissue

Co-expressed genes (300):
MARCHF6, ZNF248, POGZ, RBM5, RBM33, NSD3, ADCY6, DCAF5, ZNF251, MSL1, PRPF39, OSBPL7, ZNF337, MED23, MYSM1, SMARCD3, ZFP62, ZKSCAN8, FNBP4, DCAF8, POLG2, SRSF11, PAN2, HP1BP3, N4BP1,
LHX4, TTC17, FAN1, TIA1, CCNT2, CRAMP1, SUN1, GTF2I, TNRC6A, ZBTB40, GPR107, KIAA0753, GPBP1L1, TM9SF4, EP300, CREBZF, GPATCH8, ZNF862, SAXO4, FOXJ3, DMTF1, UBXN4, NPEPPS, CRIPAK, MSANTD2,
FHIP1B, KIAA0319L, APBB3, DDX17, ZNF655, SPIN3, ZNF852, MBD1, NR2C1, INTS3, OVGP1, NKTR, CCNL2, RGL4, OTUD4, ZNF418, ZNF112, STX16, TMEM248, ATRN, SOS1, MTMR11, USP48, CCDC146, SON,
SETD5, ZNF318, ZNF767P, ZBED5, MRPS31P5, SRRM2, TRO, PHF8, ZDHHC17, ZNF224, TAF1, ZNF84, ELP1, TM9SF2, ENTPD4, RP11-295P9.13, ADAMTS13, RP11-793H13.10, ITFG1, ZNF630, NFRKB, VPS39, SF3B1, NAPEPLD, FYRD1,
ZNF577, PNISR, ZNF607, EXD2, EIF4G3, GLG1, CPD, TM9SF3, FKTN, TSSK4, HMG20A, ZNF134, THOC2, PIP4K2B, BAZ2A, TRAPPC11, COLQ, MOSMO, CLK2, ZNF514, GLT8D1, ZFC3H1, NPR2, BTRC, VEZF1,
OGA, RNF103, DENND11, AHSA2P, PRDM2, BTN2A3P, STK36, RP11-488L18.4, DNAJC27, POMT1, RNPC3, TMEM260, ATXN7, PLAGL1, ZNF12, TBC1D3B, RPL9P29, PTPRM, PRP4K, PPP4R1L, CDC42BPB, ASB16, MBD6, MBTPS1, WDR11,
YTHDC2, TBC1D20, PIGG, GPR173, RBM39, CNTNAP1, RALGAPB, TGOLN2, ZNF10, SUDS3, KHNYN, PUM1, WBP1L, RNF146, SETD2, PPIEL, GPRASP1, NCSTN, DAG1, PTPN21, ZNF211, SP1, LTB4R2, SLC38A2, FSTL1,
PHKA2, SUGP2, MIA3, ZNF783, FBN1, ZNF334, FKBP15, ACAD11, CD27, HGSNAT, PJVK, SEC31B, CD46, AASDH, TNFRSF25, MCL1, CRYGS, BTAF1, KIAA0232, RP11-384K6.6, CLASP1, ZNF662, DUSP8P5, BICRAL, AHDC1,
TSTD2, RP11-419C5.2, EFCAB14, RNF139, DGKD, ATP6AP2, HEG1, RAD52, LTB4R, ATF7, GON4L, RP11-949J7.8, PDPK1, SKI, UBN2, SLC9A6, ZNF75D, CCDC120, GABBR1, DDX5, SLC44A2, NXF1, PAXBP1, MON2, IZUMO4,
ANO8, STRIP1, ADAMTS10, PTGIS, ZNF615, ARHGEF37, ZSCAN29, KDM2A, HERC2P2, RFX7, VAMP1, ZNF449, NRBP2, PON2, CD164, ZNF160, ZKSCAN1, NIPBL, ACAP3, HECTD4, PLEKHG5, PDCD6IP, CTD-2623N2.3, ZNF404, ZFP3,
RPS4XP16, GIT2, ARGLU1, DIP2A, LPGAT1, ZNF550, IL18BP, MTMR3, MMP25, CICP14, AF011889.5, GTF2IP1, ARID4B, GOLGA8A, CCDC39, OGT, TMEM245, RPRD2, STAG3, ATAT1, GOLGA8B, FAM120B, NFE2L2, SLC9A8, ZNF512B,
MARF1, FBXO42, KMT2A, RBFOX2, PHF12, RNF19A, SLC25A36, ADNP, HSPG2, CDC50A, ZNF302, C19orf44, POLI, ANGEL1, CAMTA2, TTBK2, PPP4R3A, RIMKLB, KMT5B, TTC14, ZNF671, PPIL2, AC068279.3, CTC-281F24.5, ZNF558
